Organism: Gallus gallus
Source: Gene Ontology annotations
Aspect: biological process
Evidence codes: IBA biological aspect of ancestor; IEA electronic annotation

Genes annotated directly (3):
- RTKN (rhotekin): involved in, IBA
- ANLN (anillin actin binding protein): involved in, IBA
- RACGAP1 (Rac GTPase activating protein 1): involved in, IEA

Further genes annotated to more specific terms (2):
IQGAP2 IQGAP3

GO term: actomyosin contractile ring assembly
The process of assembly of a ring composed of actin, myosin, and associated proteins that will function in cytokinesis.
Identifier: GO:0000915
Synonyms: contractile ring assembly; cytokinesis, actomyosin contractile ring assembly
Parent terms: is a assembly of actomyosin apparatus involved in cytokinesis; is a actomyosin contractile ring organization
Child terms with annotated genes: mitotic actomyosin contractile ring assembly (2); actomyosin contractile ring assembly actin filament organization (2)
